# PD226107

Organism: Homo sapiens
Source: Probes & Drugs

Targets (19):
- HSP90AA1 (heat shock protein 90 alpha family class A member 1): biochemical pActivity 5.1
- RAD51 (RAD51 recombinase): biochemical pActivity 5.71
- PF3D7_1443900: biochemical pActivity 5.11
- KDM4E (lysine demethylase 4E): biochemical pActivity 6.35
- MAPT (microtubule associated protein tau): biochemical pActivity 5.22
- AMPC: biochemical pActivity 4.9
- HTT (huntingtin): biochemical pActivity 5.3
- MAPK1 (mitogen-activated protein kinase 1): biochemical pActivity 4.65
- SKA: biochemical pActivity 5.5
- NPSR1 (neuropeptide S receptor 1): biochemical pActivity 4.6
- XBP1 (X-box binding protein 1): biochemical pActivity 6.0
- FBXO3 (F-box protein 3): biochemical pActivity 6.55
- TGR: biochemical pActivity 4.4
- RORC (RAR related orphan receptor C): biochemical pActivity 5.03
- MEN1 (menin 1): biochemical pActivity 4.9
- KMT2A (lysine methyltransferase 2A): biochemical pActivity 4.9
- MPI (mannose phosphate isomerase): biochemical pActivity 5.5
- DNAB: biochemical pActivity 5.33
- LMNA (lamin A/C): biochemical pActivity 4.5
